Gene set: PARP1
Species: Homo sapiens
Database: Harmonizome dataset Pathway Commons Protein-Protein Interactions
Description: poly (ADP-ribose) polymerase 1. This gene encodes a chromatin-associated enzyme, poly(ADP-ribosyl)transferase, which modifies various nuclear proteins by poly(ADP-ribosyl)ation. The modification is dependent on DNA and is involved in the regulation of various important cellular processes such as differentiation, proliferation, and tumor transformation and also in the regulation of the molecular events involved in the recovery of cell from DNA damage. In addition, this enzyme may be the site of mutation in Fanconi anemia, and may participate in the pathophysiology of type I diabetes. [provided by RefSeq, Jul 2008] (NCBI Entrez Gene Database, 142)
Link: http://www.ncbi.nlm.nih.gov/gene/142
Set type: interacting protein
Association: protein-protein associations from low-throughput or high-throughput protein-protein interaction data
Measurement: association by data aggregation

Genes (1996):
A1CF, AARD, AARS1, AASDHPPT, ABCE1, ABCF1, ABCF3, ABHD10, ABHD12, ABL1, ACACA, ACADS, ACAT1, ACLY, ACO2, ACOT8, ACP1, ACSM3, ACTB, ACTC1, ACTL6A, ACTN1, ACTN4, ACTR1A, ACTR2,
ACTR3, ADAMTSL4, ADD1, ADD3, ADGRF5, ADNP, AFDN, AFG2A, AFG3L2, AGO1, AGPAT5, AHCTF1, AHCY, AHCYL2, AHNAK, AIFM1, AIMP1, AIMP2, AIRE, AK2, AKAP11, AKAP8, AKR7A2, ALB, ALDH18A1,
ALDOA, ALG1, ALKBH2, ALKBH5, ALKBH7, ALPI, ALYREF, ANAPC1, ANAPC2, ANAPC7, ANKFY1, ANKHD1, ANKRD17, ANKRD26, ANKRD30B, ANKRD52, ANLN, ANP32B, ANXA1, ANXA11, ANXA2, ANXA5, ANXA7, AP1B1, AP2A1,
AP2B1, AP2M1, AP2S1, API5, APLF, APOBEC3C, APOE, APRT, APTX, AQR, AR, ARCN1, ARF3, ARF5, ARFIP1, ARGLU1, ARHGEF1, ARHGEF2, ARID1A, ARID3A, ARID3B, ARL2, ARL8A, ARPC3, ARSB,
ASCC3, ASF1A, ASF1B, ASPH, ATAD3A, ATF2, ATG7, ATIC, ATM, ATP1A1, ATP1B3, ATP2A2, ATP5F1A, ATP5F1B, ATP5F1C, ATP5F1D, ATP5ME, ATP5MF, ATP5MG, ATP5MK, ATP5PB, ATP5PD, ATP5PF, ATP5PO, ATP9A,
ATXN10, ATXN2L, AUH, AUP1, AURKB, AZU1, BAG2, BAG3, BANF1, BAX, BAZ1A, BCAP31, BCAS2, BCL2, BCLAF1, BEND3, BID, BLM, BLVRB, BMI1, BMS1, BOLA2, BPIFC, BRCA1, BRD2,
BRD4, BRD7, BRD8, BRI3BP, BRIX1, BSG, BTAF1, BTF3, BUB1, BUB1B, BUB3, BUD23, BUD31, BYSL, BZW1, C11orf58, C19orf53, C1QBP, C3, C8orf33, CACYBP, CAD, CALD1, CALM1, CALR,
CAMK2D, CAMK2G, CAMSAP3, CAND1, CANX, CAPG, CAPN1, CAPNS1, CAPRIN1, CAPZA1, CAPZB, CARD10, CARM1, CASP1, CASP3, CASP7, CAVIN1, CBL, CBR1, CBX1, CBX2, CBX3, CBX4, CBX5, CC2D1A,
CCAR1, CCDC124, CCDC158, CCDC47, CCDC59, CCDC85C, CCDC86, CCDC88C, CCDC9, CCNB1, CCT2, CCT3, CCT4, CCT5, CCT6A, CCT7, CCT8, CD2AP, CD86, CDC16, CDC20, CDC23, CDC27, CDC42, CDC5L,
CDC73, CDH1, CDIPT, CDK1, CDK2, CDK8, CDK9, CDKN1A, CDKN2AIP, CEBPA, CEBPZ, CELF1, CELF2, CENPA, CENPB, CENPE, CENPV, CEPT1, CETN1, CETN2, CFAP410, CFL1, CGGBP1, CHAF1A, CHAF1B,
CHCHD1, CHCHD3, CHCHD6, CHD1, CHD1L, CHD3, CHD4, CHD6, CHD7, CHD8, CHEK1, CHERP, CHFR, CHLSN, CHMP2A, CHMP4B, CHP1, CHTF18, CIRBP, CKAP4, CKAP5, CKB, CLASP1, CLIC1, CLINT1,
CLPB, CLPP, CLPX, CLTA, CLTC, CLU, CMAS, CMBL, CMSS1, CMYA5, CNBP, CNN3, CNOT1, CNOT10, CNOT12, CNOT3, COA5, COASY, COBLL1, COL17A1, COLGALT1, COPA, COPB1, COPB2, COPG1,
COPG2, COPS5, CORO1C, COX17, COX4I1, COX5A, COX6C, COXFA4, CPS1, CPSF1, CPSF2, CPSF3, CPSF6, CPSF7, CPT1A, CPT2, CRCP, CREBBP, CRKL, CRYBG1, CSDE1, CSE1L, CSNK1A1, CSNK2A1, CSNK2A2,
CSNK2B, CSTF1, CSTF2, CSTF3, CTCF, CTNNA1, CTNNB1, CTNND1, CTSB, CTSD, CTSG, CTSH, CTTN, CUL1, CWC15, CWF19L1, CWF19L2, CYB5B, CYB5R3, CYCS, DAD1, DAP3, DARS1, DARS2, DAZAP1,
DBN1, DBR1, DCAF6, DCTN2, DDB1, DDB2, DDOST, DDX1, DDX17, DDX18, DDX19A, DDX19B, DDX21, DDX23, DDX24, DDX27, DDX28, DDX39A, DDX39B, DDX3X, DDX3Y, DDX41, DDX42, DDX46, DDX47,
DDX5, DDX50, DDX54, DDX55, DDX56, DDX6, DECR1, DECR2, DEK, DEPDC7, DHCR7, DHRS7, DHRS7B, DHX15, DHX16, DHX30, DHX33, DHX57, DHX8, DHX9, DIAPH1, DIDO1, DIMT1, DIS3, DIS3L2,
DKC1, DLD, DLST, DMAP1, DMWD, DNAH2, DNAJA1, DNAJA2, DNAJA4, DNAJB11, DNAJC11, DNAJC7, DNAJC9, DNM1L, DNM2, DNMT1, DOCK5, DOCK8, DPM1, DPY30, DR1, DRAP1, DRG1, DSP, DTYMK,
DUS3L, DYNC1H1, DYNC1LI1, DYNC1LI2, E2F1, E2F3, EBNA1BP2, ECPAS, ECT2, EDC4, EEF1A1, EEF1B2, EEF1D, EEF1E1, EEF1G, EEF2, EFTUD2, EHD1, EHD4, EHHADH, EHMT1, EIF2B4, EIF2D, EIF2S1, EIF2S2,
EIF2S3, EIF3A, EIF3B, EIF3C, EIF3D, EIF3E, EIF3F, EIF3G, EIF3H, EIF3I, EIF3K, EIF3L, EIF3M, EIF4A1, EIF4A2, EIF4A3, EIF4B, EIF4E, EIF4G1, EIF4G2, EIF4G3, EIF4H, EIF5B, ELAVL1, ELF1,
ELF2, ELOB, ELOC, ELP1, EMD, EMG1, EML4, ENAH, ENO1, ENOX2, EP300, EP400, EPB41, EPB41L1, EPB41L2, EPB41L3, EPB41L5, EPHX1, EPN1, EPPK1, EPRS1, EPS15, EPS15L1, EPS8L2, ERAL1,
ERCC1, ERCC6, ERCC6L, ERG, ERH, ERI1, ERLIN1, ERLIN2, ERO1A, ERP29, ESD, ESR1, ESYT1, ESYT2, ETF1, ETS1, ETV1, ETV6, EWSR1, EXOC2, EXOC4, EXOC5, EXOC7, EXOSC1, EXOSC10,
EXOSC2, EXOSC3, EXOSC4, EXOSC5, EXOSC6, EXOSC7, EXOSC8, EXOSC9, FAF1, FAM120A, FAM162A, FAM186B, FANCD2, FANCI, FARP1, FARSB, FASN, FASTKD2, FBL, FEN1, FERMT1, FERMT3, FGFBP1, FHOD1, FIP1L1,
FKBP10, FKBP4, FKBP8, FLNA, FLNB, FLNC, FLOT1, FMNL1, FMR1, FN1, FOXK1, FOXK2, FOXO1, FOXO3, FSCN1, FTO, FTSJ3, FUBP1, FUBP3, FUS, FXR1, FXR2, FYTTD1, G3BP1, G3BP2,
GALK1, GANAB, GAPDH, GAR1, GART, GATAD2A, GCN1, GDF15, GDI2, GEMIN4, GEMIN5, GEMIN6, GFAP, GFM1, GFM2, GID8, GIGYF1, GLB1, GLRX3, GLUD1, GLYR1, GMPS, GNAI3, GNAS, GNB1,
GNB1L, GNB2, GNB3, GNB4, GNL2, GNL3, GNPAT, GOLGA2, GOLGA7, GOLGB1, GP1BB, GPAM, GPATCH4, GPD2, GPHN, GPN3, GPS2, GRB2, GRSF1, GRWD1, GSDME, GSN, GSTK1, GSTP1, GTF2B,
GTF2E2, GTF2F1, GTF2I, GTF3C2, GTF3C3, GTF3C5, GTPBP1, GTPBP10, GTPBP2, GTPBP4, GUF1, GULP1, GVINP1, GYS1, GZMB, GZMM, H1-0, H1-1, H1-10, H1-2, H1-3, H1-4, H1-5, H2AC1, H2AC19,
H2AC25, H2AC4, H2AC6, H2AX, H2AZ1, H2BC1, H2BC12, H2BC13, H2BC17, H2BC3, H2BC5, H2BC7, H3-3A, H3-4, H3C2, H4C6, HACD3, HADHA, HADHB, HAT1, HAUS7, HAX1, HBA2, HBE1, HBG1,
HBG2, HBS1L, HBZ, HCFC1, HDAC1, HDAC2, HDAC3, HDAC5, HDAC9, HDGF, HDLBP, HEATR1, HECTD1, HELLS, HES1, HEXA, HEXIM1, HEXIM2, HIBCH, HIC2, HIF1A, HIP1, HIP1R, HIRA, HK1,
HK2, HKDC1, HLTF, HM13, HMGA1, HMGA2, HMGB1, HMGB2, HMGB3, HNF1A, HNRNPA0, HNRNPA1, HNRNPA1L2, HNRNPA2B1, HNRNPA3, HNRNPAB, HNRNPC, HNRNPD, HNRNPDL, HNRNPF, HNRNPH1, HNRNPH3, HNRNPK, HNRNPL, HNRNPLL,
HNRNPM, HNRNPR, HNRNPU, HNRNPUL1, HNRNPUL2, HOXB7, HOXB9, HOXC9, HP1BP3, HPSE, HSD17B10, HSD17B12, HSD17B4, HSP90AA1, HSP90AB1, HSP90B1, HSPA12A, HSPA1B, HSPA1L, HSPA2, HSPA5, HSPA6, HSPA7, HSPA8, HSPA9,
HSPB1, HSPBP1, HSPD1, HSPE1, HSPH1, HTATSF1, HUWE1, HYOU1, IARS1, IFI16, IFRD2, IGF2BP1, IGF2BP2, IGF2BP3, IGF2R, IGHG1, IK, IKBKB, IKBKE, IKBKG, ILF2, ILF3, ILK, IMMT, IMPA1,
IMPDH2, INPPL1, INTS1, INTS10, INTS13, INTS14, INTS15, INTS3, INTS5, INTS6, INTS8, IPO5, IPO7, IPO9, IQGAP1, IRAK1, IRS4, IST1, ITGA4, ITGA5, ITGB1, ITPK1, ITSN2, IVNS1ABP, JUP,
KANSL1, KARS1, KAT2A, KAT2B, KCNAB1, KCNAB2, KCTD12, KDM1A, KDM3A, KHDRBS1, KHSRP, KIDINS220, KIF11, KIF21A, KIF2A, KIF2C, KIF4A, KIFC1, KLF16, KLF8, KNL1, KPNA1, KPNA2, KPNA3, KPNB1,
KRT1, KRT14, KRT16, KRT19, KRT2, KRT6A, KRT8, KRT9, KRTCAP2, L1RE1, L3MBTL3, LACTB, LAD1, LAMA5, LAMP1, LARP1, LARP4, LARP4B, LARP7, LARS1, LAS1L, LBR, LDHA, LDHB, LENG9,
LETM1, LGALS1, LGALS3BP, LGALS7B, LIG3, LIMS1, LIN28B, LIN7C, LLGL2, LMAN1, LMAN2, LMNA, LMNB1, LMNB2, LMO7, LONP1, LRPPRC, LRRC1, LRRC40, LRRC59, LRWD1, LSG1, LSM1, LSM12, LSM14A,
LSM14B, LSM2, LSM3, LSM4, LSM6, LSM7, LUC7L, LUC7L2, LUC7L3, LUZP2, LYAR, LYPLA1, LYPLA2, LYPLAL1, LYZ, LZTR1, M6PR, MACF1, MACROD1, MACROH2A1, MAD1L1, MAD2L1, MAFF, MAFG, MAFK,
MAGEE2, MAIP1, MAP1S, MAP2K4, MAP2K7, MAP4, MAP7, MAPK1, MAPK13, MAPKAPK2, MAPRE1, MARCKS, MARCKSL1, MARK2, MARK3, MARS1, MATR3, MAZ, MBNL1, MCM2, MCM3, MCM4, MCM5, MCM6, MCM7,
MDH2, MDM2, MDN1, MED1, MED12, MED12L, MED14, MED16, MED17, MED23, MED24, MED4, MED6, MED7, MELK, MEMO1, MEPCE, METTL17, MEX3C, MGME1, MGMT, MICU1, MICU2, MIDEAS, MIF,
MKI67, MLF2, MLLT11, MMS19, MNDA, MOGS, MORF4L2, MPG, MPHOSPH10, MPND, MPO, MPP2, MRE11, MRM1, MRPL11, MRPL15, MRPL16, MRPL19, MRPL40, MRPL41, MRPL43, MRPL44, MRPL48, MRPL58, MRPL9,
MRPS11, MRPS12, MRPS14, MRPS16, MRPS18B, MRPS18C, MRPS2, MRPS21, MRPS23, MRPS27, MRPS28, MRPS31, MRPS34, MRPS35, MRPS7, MRPS9, MRTO4, MSH2, MSH3, MSH6, MSI2, MSN, MTA2, MTA3, MTDH,
MTHFD1, MTHFD1L, MTREX, MVP, MYB, MYBBP1A, MYBL2, MYCBP2, MYH14, MYH9, MYL6, MYL6B, MYO15B, MYO18A, MYO1B, MYO1C, MYO6, NAA15, NAA38, NACA, NACC1, NAP1L1, NAP1L4, NAPA, NARS2,
NASP, NAT10, NAT8B, NAXE, NBN, NCAPD2, NCAPG, NCAPH, NCCRP1, NCOA6, NCOR1, NDC80, NDUFA13, NDUFA2, NDUFA5, NDUFA8, NDUFAF3, NDUFAF4, NDUFS1, NDUFS3, NDUFS7, NEDD8, NELFB, NELFE, NF1,
NFAT5, NFATC1, NFATC2IP, NFKB1, NFKB2, NIBAN2, NIPBL, NIPSNAP1, NIPSNAP2, NMNAT1, NMT1, NOA1, NOB1, NOC2L, NOL7, NOLC1, NOMO3, NONO, NOP14, NOP16, NOP2, NOP53, NOP56, NOP58, NOP9,
NOTCH1, NOTCH3, NPEPPS, NPLOC4, NPM1, NQO1, NRDC, NRF1, NRG1, NSD2, NSF, NSRP1, NSUN2, NSUN5, NTPCR, NUCLEOLIN, NUDC, NUDCD1, NUDT16, NUDT21, NUF2, NUFIP2, NUMA1, NUP107, NUP153,
NUP155, NUP188, NUP205, NUP210, NUP214, NUP85, NUP93, NUP98, NUSAP1, NXF1, OARD1, OGDH, ORC2, ORC3, OSBPL8, OXSR1, P3H1, P4HA2, P4HB, PA2G4, PABPC1, PABPC4, PABPN1, PAFAH1B3, PAICS,
PAIP1, PAK4, PAN2, PARG, PARK7, PARP12, PARP2, PARP3, PARP9, PARVA, PARVB, PATL1, PATZ1, PBRM1, PBXIP1, PCBP1, PCBP2, PCLO, PCM1, PCMT1, PCNA, PCNT, PCYOX1, PDCD10, PDCD2L,
PDCD6, PDCD6IP, PDF, PDHA1, PDIA3, PDIA4, PDIA6, PDLIM7, PECR, PEF1, PEG10, PEG3, PELO, PELP1, PES1, PEX5, PFAS, PFDN2, PFKL, PFKM, PFKP, PFN1, PGAM1, PGAM5, PGAP1,
PGK1, PGR, PGRMC1, PGRMC2, PHB1, PHB2, PHC2, PHF14, PHF3, PHF5A, PHGDH, PI4KA, PIAS1, PIAS2, PIAS4, PICALM, PIK3R2, PIN1, PKM, PKN2, PKP3, PLEC, PLK1, PLOD1, PLOD3,
PLRG1, PLS3, PMM1, PMVK, PNKD, PNKP, PNN, PNO1, PNP, PNPLA6, POF1B, POFUT1, POLA1, POLA2, POLB, POLD1, POLD2, POLD3, POLDIP2, POLDIP3, POLG, POLG2, POLR1A, POLR1C, POLR1D,
POLR1G, POLR2A, POLR2B, POLR2C, POLR2D, POLR2E, POLR2G, POLR2H, POLR2I, POLR3A, POLR3B, POLR3C, POLR3D, POLR3E, POLR3F, POLR3H, POLRMT, POP1, POP5, POU2F1, PPA1, PPFIA1, PPIA, PPID, PPIG,
PPIH, PPIL1, PPIL4, PPM1D, PPM1G, PPP1CA, PPP1CB, PPP1CC, PPP1R10, PPP2CB, PPP2R1A, PPP2R1B, PPP2R2C, PPP2R2D, PPP2R5C, PPP6C, PPP6R3, PPT1, PRCC, PRDX1, PRDX2, PRDX3, PRDX4, PRDX6, PRKAA1,
PRKAB1, PRKAB2, PRKAG1, PRKCSH, PRKD1, PRKDC, PRMT1, PRMT5, PRP4K, PRPF19, PRPF3, PRPF31, PRPF4, PRPF6, PRPF8, PRRC2A, PRRC2C, PSIP1, PSMA1, PSMA4, PSMA7, PSMB1, PSMB2, PSMB3, PSMB4,
PSMC1, PSMC2, PSMC3, PSMC4, PSMC5, PSMC6, PSMD1, PSMD11, PSMD12, PSMD13, PSMD2, PSMD3, PSMD6, PSMD9, PSME3, PSME3IP1, PSPC1, PSTPIP2, PTBP1, PTBP2, PTBP3, PTCD1, PTCD3, PTGES2, PTGES3,
PTK2, PTPN11, PTPN23, PTRH1, PTRH2, PUF60, PUM1, PURA, PURB, PUS7, PUS7L, PWP2, PYCR1, QARS, QKI, RAB10, RAB11A, RAB11B, RAB13, RAB14, RAB1B, RAB21, RAB35, RAB5C, RAB6A,
RAB7A, RAC1, RAC2, RACGAP1, RACK1, RAD18, RAD21, RAD23A, RAD50, RAD54L2, RALY, RAMAC, RAN, RANBP1, RANBP2, RANBP9, RANGAP1, RAP1B, RAP2B, RARA, RARS1, RARS2, RASAL3, RAVER1, RB1,
RBBP4, RBBP5, RBBP7, RBM10, RBM12, RBM14, RBM15, RBM17, RBM19, RBM22, RBM26, RBM27, RBM28, RBM3, RBM39, RBM4, RBM42, RBM45, RBM7, RBMS1, RBMX, RBSN, RCC1, RCC2, RCN2,
RCOR1, RDX, RECQL, RELA, REPIN1, RFC1, RFC2, RFC3, RFC4, RFC5, RFT1, RFX1, RFX5, RHOT1, RHOT2, RIF1, RIOK2, RMDN1, RNASE3, RNASEH1, RNF130, RNF138, RNF146, RNF17, RNF2,
RNF213, RNF32-DT, RNF4, RNH1, RNMT, RO60, ROCK2, RPA1, RPA2, RPA3, RPL10, RPL10A, RPL11, RPL12, RPL13, RPL13A, RPL14, RPL15, RPL17, RPL18, RPL18A, RPL19, RPL21, RPL22, RPL23,
RPL23A, RPL24, RPL26, RPL26L1, RPL27, RPL27A, RPL28, RPL29, RPL3, RPL30, RPL31, RPL32, RPL34, RPL35, RPL35A, RPL36, RPL36A, RPL36AL, RPL37, RPL37A, RPL38, RPL4, RPL5, RPL6, RPL7,
RPL7A, RPL8, RPLP0, RPLP1, RPLP2, RPN1, RPN2, RPP30, RPP38, RPS10, RPS11, RPS12, RPS13, RPS14, RPS15A, RPS16, RPS17, RPS18, RPS19, RPS2, RPS20, RPS21, RPS23, RPS24, RPS25,
RPS26, RPS27, RPS27L, RPS28, RPS29, RPS3, RPS3A, RPS4X, RPS4Y1, RPS4Y2, RPS5, RPS6, RPS6KA4, RPS6KB2, RPS7, RPS8, RPS9, RPSA, RPUSD3, RRBP1, RRP12, RRP1B, RSL1D1, RTCA, RTCB,
RTRAF, RUVBL1, RUVBL2, RXRA, RXRB, RYK, S100A10, S100A4, S100A7, S100A8, SACM1L, SAFB, SAFB2, SAR1B, SARS1, SART1, SART3, SATB1, SCAF11, SCAF8, SCAMP3, SCAP, SCD, SCO2, SCRIB,
SCYL2, SDAD1, SDCBP, SDE2, SDF4, SDHA, SDHB, SEC22B, SEC23A, SEC24C, SEC31A, SEC61A1, SEC61B, SEH1L, SENP1, SENP3, SEPTIN2, SEPTIN7, SEPTIN9, SERBP1, SERPINB4, SET, SETX, SF1, SF3A1,
SF3A2, SF3A3, SF3B1, SF3B2, SF3B3, SF3B4, SF3B5, SFI1, SFMBT1, SFN, SFPQ, SFXN1, SGPL1, SHC1, SHMT2, SHOC2, SHPRH, SHROOM3, SIN3A, SKP1, SLC16A1, SLC16A3, SLC1A3, SLC1A5, SLC25A1,
SLC25A10, SLC25A11, SLC25A12, SLC25A13, SLC25A18, SLC25A3, SLC25A4, SLC25A5, SLC25A6, SLC27A4, SLC2A1, SLC37A4, SLC38A12, SLC3A2, SLC5A3, SLIRP, SLX1B, SLX4, SMAD3, SMAD4, SMARCA1, SMARCA2, SMARCA4, SMARCA5, SMARCAD1,
SMARCAL1, SMARCB1, SMARCC1, SMARCC2, SMARCD1, SMARCD2, SMARCD3, SMARCE1, SMC1A, SMC2, SMC3, SMC4, SMCHD1, SMN2, SMPD4, SMU1, SNAI1, SNAPC4, SND1, SNRNP200, SNRNP40, SNRNP70, SNRPA, SNRPA1, SNRPB,
SNRPB2, SNRPD1, SNRPD2, SNRPD3, SNRPE, SNRPF, SNW1, SNX12, SNX2, SNX3, SOD2, SOX15, SOX9, SP1, SPATS2L, SPEN, SPI1, SPP1, SPTAN1, SPTBN1, SPTLC1, SREK1, SRI, SRM, SRP14,
SRP54, SRP68, SRP72, SRP9, SRPK1, SRPK2, SRPK3, SRPRB, SRRM1, SRRM2, SRRT, SRSF1, SRSF10, SRSF11, SRSF2, SRSF3, SRSF4, SRSF5, SRSF6, SRSF7, SRSF9, SSB, SSBP1, SSR1, SSR3,
SSR4, SSRP1, SSUH2, ST13, STAB1, STAG2, STAT2, STAT3, STAT5B, STAU1, STIP1, STK24, STK25, STMN1, STOM, STOML2, STON2, STRAP, STT3A, STUB1, SUB1, SUGT1, SUMF2, SUMO1, SUMO2,
SUMO3, SUN2, SUPT16H, SUPT4H1, SUPT5H, SV2A, SWAP70, SYCP2, SYK, SYMPK, SYNCRIP, SYNE1, SYNGR1, SYNJ2BP, TAF13, TAF15, TAF5L, TAGLN2, TAL1, TANC2, TARDBP, TARS1, TARS2, TBC1D15, TBC1D4,
TBL1XR1, TBL2, TBL3, TCEA2, TCEANC2, TCERG1, TCF3, TCF4, TCF7L2, TCOF1, TCP1, TDP1, TDRD5, TECR, TERF2IP, TF, TFAM, TFB2M, TFG, TFPI, TFRC, THAP1, THAP11, THEM6, THRA,
THRAP3, THRB, THYN1, TIA1, TIAL1, TIMM10, TIMM13, TIMM23, TIMM50, TK1, TKT, TLN1, TLN2, TM9SF2, TMED10, TMED2, TMEM109, TMEM205, TMEM214, TMEM33, TMOD3, TMPO, TMX1, TNFAIP2, TNPO1,
TNPO2, TNPO3, TNS2, TNXB, TOMM22, TOMM34, TOMM40, TOMM70, TOP1, TOP2A, TOP2B, TOP3A, TOPORS, TOR1A, TOR1B, TOX4, TP53, TPI1, TPM3, TPM4, TPR, TPX2, TRA2B, TRAF2, TRAF6,
TRANK1, TRAP1, TRIM21, TRIM23, TRIM25, TRIM28, TRIM29, TRIP12, TRIP13, TRMT112, TRMT13, TRMT1L, TRMT2A, TRMT6, TRMT61A, TRMT61B, TRRAP, TRUB1, TSG101, TSLIG2, TSLIG3A, TSLIG3B, TSN, TSR1, TTC1,
TTC9C, TTLL12, TTN, TUBA1C, TUBA4A, TUBB, TUBB1, TUBB2A, TUBB3, TUBB4A, TUBB4B, TUBB6, TUBG1, TUBGCP2, TUBGCP3, TUBGCP4, TUFM, TWF1, TXN, TXNDC12, TXNDC5, TYMS, U2AF1, U2AF2, U2SURP,
UBA1, UBA5, UBA52, UBAP2L, UBB, UBC, UBE2C, UBE2I, UBE2M, UBE2N, UBE2NL, UBE2O, UBE2S, UBL4A, UBL5, UBN1, UBR4, UBR5, UBTF, UCHL5, UCK2, UFL1, UHRF1, ULK1, UMPS,
UNC45A, UPF1, UPF2, UQCRC1, UQCRC2, USF1, USF2, USO1, USP10, USP24, USP36, USP39, USP7, USP9X, UTP18, UTP3, VAMP3, VAMP8, VAPA, VARS1, VASP, VAT1, VCAM1, VCL, VCP,
VDAC1, VDAC2, VHL, VIM, VPS13D, VPS26A, VPS33A, VPS33B, VPS35, VPS36, VPS51, VTA1, WDR18, WDR3, WDR33, WDR36, WDR5, WDR77, WRN, WRNIP1, XAB2, XPA, XPO1, XPO5, XPOT,
XRCC1, XRCC4, XRCC5, XRCC6, XRN2, YARS1, YARS2, YBX1, YBX3, YEATS4, YES1, YLPM1, YME1L1, YTHDF1, YTHDF2, YTHDF3, YWHAB, YWHAE, YWHAQ, YWHAZ, YY1, ZBED4, ZBTB16, ZBTB7C, ZBTB9,
ZC2HC1A, ZC3H11A, ZC3H15, ZC3H4, ZC3HAV1, ZC3HC1, ZCCHC3, ZCCHC8, ZFP91, ZKSCAN7, ZMPSTE24, ZNF148, ZNF282, ZNF300, ZNF423, ZNF512B, ZNF638, ZNF787, ZNG1F, ZRANB2, ZYX
